Organism: Mus musculus
Source: Enrichr library MGI Mammalian Phenotype 2017
Set type: genes associated with a phenotype

Genes (106):
- Apaf1 (apoptotic peptidase activating factor 1)
- Arhgap32 (Rho GTPase activating protein 32)
- Asah1 (N-acylsphingosine amidohydrolase 1)
- Bdnf (brain derived neurotrophic factor)
- Cacng2 (calcium channel, voltage-dependent, gamma subunit 2)
- Ccdc88a (coiled coil domain containing 88A)
- Cdkn1b (cyclin dependent kinase inhibitor 1B)
- Cdkn2c (cyclin dependent kinase inhibitor 2C)
- Cfl1 (cofilin 1, non-muscle)
- Dll1 (delta like canonical Notch ligand 1)
- Dpysl3 (dihydropyrimidinase-like 3)
- Efna2 (ephrin A2)
- Elavl4 (ELAV like RNA binding protein 4)
- En1 (engrailed 1)
- Ferd3l (Fer3 like bHLH transcription factor)
- Fev (FEV transcription factor, ETS family member)
- Fgf2 (fibroblast growth factor 2)
- Fkbp8 (FK506 binding protein 8)
- Fmr1 (fragile X messenger ribonucleoprotein 1)
- Foxa2 (forkhead box A2)
- Foxc1 (forkhead box C1)
- Foxg1 (forkhead box G1)
- Fst (follistatin)
- Gcm1 (glial cells missing homolog 1)
- Gcm2 (glial cells missing homolog 2)
- Gdf11 (growth differentiation factor 11)
- Gdpd5 (glycerophosphodiester phosphodiesterase domain containing 5)
- Gli2 (GLI-Kruppel family member GLI2)
- Gnb1 (guanine nucleotide binding protein (G protein), beta 1)
- Gsx2 (GS homeobox 2)
- Hes1 (hes family bHLH transcription factor 1)
- Hnrnpab (heterogeneous nuclear ribonucleoprotein A/B)
- Hoxa2 (homeobox A2)
- Hoxb1 (homeobox B1)
- Hoxb13 (homeobox B13)
- Hprt1 (hypoxanthine phosphoribosyltransferase 1)
- Hspa5 (heat shock protein family A (Hsp70) member 5)
- Id4 (inhibitor of DNA binding 4)
- Insm1 (insulinoma-associated 1)
- Jag1 (jagged 1)
- Kidins220 (kinase D-interacting substrate 220)
- Kif7 (kinesin family member 7)
- Lamc1 (laminin, gamma 1)
- Lhx6 (LIM homeobox protein 6)
- Tbx1 (T-box 1)
- Llgl1 (LLGL1 scribble cell polarity complex component)
- Lmx1a (LIM homeobox transcription factor 1 alpha)
- Map3k12 (mitogen-activated protein kinase kinase kinase 12)
- Mbd1 (methyl-CpG binding domain protein 1)
- Mboat7 (membrane bound O-acyltransferase domain containing 7)
- Mcph1 (microcephaly, primary autosomal recessive 1)
- Met (met proto-oncogene, receptor tyrosine kinase)
- Myd88 (myeloid differentiation primary response gene 88)
- Ncam1 (neural cell adhesion molecule 1)
- Nde1 (nudE neurodevelopment protein 1)
- Nefh (neurofilament, heavy polypeptide)
- Nefm (neurofilament, medium polypeptide)
- Neil3 (nei like 3 (E. coli))
- Nes (nestin)
- Neurog2 (neurogenin 2)
- Ngfr (nerve growth factor receptor (TNFR superfamily, member 16))
- Nos1 (nitric oxide synthase 1, neuronal)
- Npy1r (neuropeptide Y receptor Y1)
- Nr2e1 (nuclear receptor subfamily 2, group E, member 1)
- Nr5a1 (nuclear receptor subfamily 5, group A, member 1)
- Ntf5 (neurotrophin 5)
- Ntrk2 (neurotrophic tyrosine kinase, receptor, type 2)
- Numb (NUMB endocytic adaptor protein)
- Olig3 (oligodendrocyte transcription factor 3)
- P2ry2 (purinergic receptor P2Y, G-protein coupled 2)
- Pak4 (p21 (RAC1) activated kinase 4)
- Pax6 (paired box 6)
- Pcnt (pericentrin (kendrin))
- Pde4b (phosphodiesterase 4B, cAMP specific)
- Phgdh (3-phosphoglycerate dehydrogenase)
- Phox2a (paired-like homeobox 2a)
- Pitx2 (paired-like homeodomain transcription factor 2)
- Plxna4 (plexin A4)
- Polb (polymerase (DNA directed), beta)
- Prkab1 (protein kinase, AMP-activated, beta 1 non-catalytic subunit)
- Prnp (prion protein)
- Psen1 (presenilin 1)
- Ptbp2 (polypyrimidine tract binding protein 2)
- Ptf1a (pancreas specific transcription factor, 1a)
- Ptprf (protein tyrosine phosphatase receptor type F)
- Rbl2 (RB transcriptional corepressor like 2)
- Reln (reelin)
- Ret (ret proto-oncogene)
- Sema3a (sema domain, immunoglobulin domain (Ig), short basic domain, secreted, (semaphorin) 3A)
- Sfrp2 (secreted frizzled-related protein 2)
- Smarca1 (SNF2 related chromatin remodeling ATPase 1)
- Smpd1 (sphingomyelin phosphodiesterase 1, acid lysosomal)
- Sox11 (SRY (sex determining region Y)-box 11)
- Sox2 (SRY (sex determining region Y)-box 2)
- Tdo2 (tryptophan 2,3-dioxygenase)
- Tert (telomerase reverse transcriptase)
- Tlr2 (toll-like receptor 2)
- Tlr4 (toll-like receptor 4)
- TP53BP2
- Trim9 (tripartite motif-containing 9)
- Trp53 (transformation related protein 53)
- Ttl (tubulin tyrosine ligase)
- Uchl5 (ubiquitin carboxyl-terminal esterase L5)
- Vax1 (ventral anterior homeobox 1)
- Vit (vitrin)
- Zbtb18 (zinc finger and BTB domain containing 18)

Gene list: MP:0009937 abnormal neuron differentiation
